CCT018159
Homo sapiens, DGIdb

Targets (5):
- LTK (leukocyte receptor tyrosine kinase): DTC
- MAPT (microtubule associated protein tau): DTC
- YES1 (YES proto-oncogene 1, Src family tyrosine kinase): DTC
- PIM1 (Pim-1 proto-oncogene, serine/threonine kinase): DTC
- MET (MET proto-oncogene, receptor tyrosine kinase): DTC
